# interleukin-20 receptor binding

Organism: Rattus norvegicus
Source: Gene Ontology annotations
Aspect: molecular function
Evidence codes: IEA electronic annotation; ISO sequence orthology

Binding to an interleukin-20 receptor.

Genes annotated directly (1):
- Il20 (interleukin 20): enables, IEA; ISO

Identifier: GO:0045517
Parent terms: is a cytokine receptor binding
